Organism: Caenorhabditis elegans
Source: WormEnrichr library Coexpression Predicted GO Biological Process 2018
Set type: genes predicted for the term from their co-expression with genes already linked to it

Genes (200):
K06H7.8, snf-2, F37A4.5, Y69F12A.1, T05F1.8, F21F3.2, W06F12.3, kin-26, kin-5, R05H5.4, Y52D5A.2, spe-15, C10G11.8, uggt-2, elo-7, abt-5, gcy-12, R10D12.10, T11F8.4, ZK354.6, Y65B4A.9, cnnm-5, F33D11.7, F25F2.1, kin-35,
C28A5.6, R11E3.1, wht-6, spe-6, F41G3.5, snf-9, nkb-2, fog-3, mib-1, snf-7, wht-8, his-70, cysl-4, T05A7.6, gskl-2, C28F5.4, C27D6.11, abt-6, T25B9.5, marc-1, Y106G6E.1, fer-1, fis-1, ZK507.1, ZK622.1,
mps-3, F26A1.3, spe-55, M7.7, K11C4.1, alg-3, T05C12.1, K07A3.3, F22B3.8, Y106G6D.4, F36H12.9, spe-12, sulp-6, T19D12.5, spe-19, ZK507.3, F53C3.1, ect-2, rpn-6.2, F38E1.3, F59A6.4, C55B7.10, clp-3, C27A7.5, ZK970.8,
C25A8.5, ZK666.8, H05L14.1, B0524.2, hecw-1, spe-8, F26E4.5, C34B2.3, anp-1, C56G2.5, ant-1.3, cbs-2, ttbk-2.2, dot-1.3, B0207.7, elo-8, ncr-2, cdc-25.4, snf-10, ant-1.4, scrm-5, C33F10.12, dhhc-12, C49C8.1, D2024.1,
D2045.5, C09D4.3, B0218.5, alg-4, pck-3, kmo-2, msp-77, C35E7.10, Y47G6A.13, ZC581.7, kin-21, gcy-2, scrm-6, spe-17, Y71F9AL.2, gsp-3, Y92H12A.2, T09B4.7, C55C3.4, clp-6, kin-24, spe-41, ZC581.2, Y39G8C.2, acdh-8,
cyn-2, F57B9.8, cpb-2, twk-37, spe-4, M05D6.1, F32B4.2, ZK945.8, wht-5, W03G9.5, ZK596.2, T06C10.3, spe-10, glo-4, spe-21, ZK1251.3, C18H7.4, marc-2, aqp-3, glna-3, C03C10.2, ZK354.2, cnnm-4, F23C8.7, tag-344,
wht-4, F56F4.3, C14A4.13, W02B12.12, Y116A8C.24, T15B12.2, Y43C5B.2, R13H9.6, C02G6.2, C06A8.6, rnh-1.1, K09E4.1, frk-1, gsp-4, F35C11.3, C14C10.1, acl-13, nape-2, T25B9.4, tag-314, C56A3.8, ttbk-2.1, scrm-7, C05C12.1, C08F8.6,
catp-4, hcp-2, K09B11.5, T21G5.1, snf-5, F26A1.4, Y69E1A.3, F23C8.8, C27D8.1, abt-1, W01B6.5, F59A3.8, cyc-2.2, scrm-8, ttbk-8.2, W03A5.1, tag-329, msp-38, Y38H8A.4, Y71G12B.27, spe-5, C50F4.10, ttbk-8.1, cpb-1, tag-191

Gene list: cholesterol efflux (GO:0033344)
